Gene list: PMC10243915-uxad037 Suppl Supplementary Table s1a.pdf-177-ELK1 ELK1
Species: Homo sapiens
Database: Enrichr library Rummagene transcription factors
Study: PMC10243915
Set type: gene sets mined from supplementary tables of open-access papers
Resource: https://rummagene.com/

Genes (24):
ACTN4, SACM1L, LY6G6C, HDGF, GLRX5, GRB10, MAJIN, NME7, KHDRBS3, SLC6A13, ING2, CBR3, ZNF367, VKORC1L1, ZC3H10, MBLAC1, IL6R, GRWD1, ARPC5L, ARHGAP5, CHIT1, ZNF274, ASB7, CDKL1
